Organism: Homo sapiens
Source: Enrichr library Enrichr Users Contributed Lists 2020
Set type: gene lists contributed by users
Resource: https://maayanlab.cloud/Enrichr

Genes (13):
GALNTL6, SNHG10, ALG2, PRSS3P2, TM4SF5, KDM4C, PRSS2, VMO1, MYH14, PRSS3, PRSS1, EPHB2, SEC61B

Set: genes from gwas on asparaginase-associated pancreatitis in children with acute lymphoblastic leukemia
